GOMF_L_AMINO_ACID_N_ACETYLTRANSFERASE_ACTIVITY
Mus musculus, MSigDB 2026.2.Mm, GO molecular function

L-amino-acid N-acetyltransferase activity

Exact source: GO:0140085

Members (13):
- Atat1 (alpha tubulin acetyltransferase 1)
- Ep300 (E1A binding protein p300)
- Esco2 (establishment of sister chromatid cohesion N-acetyltransferase 2)
- Kat2b (K(lysine) acetyltransferase 2B)
- Nags (N-acetylglutamate synthase)
- Nat8 (N-acetyltransferase 8 (GCN5-related))
- Nat8f1 (N-acetyltransferase 8 (GCN5-related) family member 1)
- Nat8f2 (N-acetyltransferase 8 (GCN5-related) family member 2)
- Nat8f3 (N-acetyltransferase 8 (GCN5-related) family member 3)
- Nat8f4 (N-acetyltransferase 8 (GCN5-related) family member 4)
- Nat8f5 (N-acetyltransferase 8 (GCN5-related) family member 5)
- Nat8f7 (N-acetyltransferase 8 (GCN5-related) family member 7)
- Nat8l (N-acetyltransferase 8-like)
